CCR6 Chemokine Receptor Binding (GO:0031731)
Homo sapiens, Enrichr library GO Molecular Function 2026

Set type: genes annotated to a Gene Ontology molecular function
Resource: http://www.geneontology.org/

Genes (9):
- CCL20 (C-C motif chemokine ligand 20)
- DEFB1 (defensin beta 1)
- DEFB103A (defensin beta 103A)
- DEFB109B (defensin beta 109B)
- DEFB110 (defensin beta 110)
- DEFB114 (defensin beta 114)
- DEFB130A (defensin beta 130A)
- DEFB130B (defensin beta 130B)
- DEFB4A (defensin beta 4A)
